microRNA set: GRIA2
Species: Mus musculus
Database: miEAA, miRTarBase mature

microRNAs (1):
- mmu-miR-124-3p
